# DG(24:1(15Z)/18:3(9Z,12Z,15Z)/0:0)

Organism: Homo sapiens
Source: Harmonizome dataset HMDB Metabolites of Enzymes
Set type: metabolite
Association: protein-metabolite associations by manual literature curation
Measurement: association by literature curation

Genes (120):
- AGK (acylglycerol kinase)
- AKAP13 (A-kinase anchoring protein 13)
- ARAF (A-Raf proto-oncogene, serine/threonine kinase)
- ARHGAP29 (Rho GTPase activating protein 29)
- ARHGAP45 (Rho GTPase activating protein 45)
- ARHGEF2 (Rho/Rac guanine nucleotide exchange factor 2)
- ARHGEF28 (Rho guanine nucleotide exchange factor 28)
- AWAT1 (acyl-CoA wax alcohol acyltransferase 1)
- AWAT2 (acyl-CoA wax alcohol acyltransferase 2)
- BRAF (B-Raf proto-oncogene, serine/threonine kinase)
- CDC42BPA (CDC42 binding protein kinase alpha)
- CDC42BPB (CDC42 binding protein kinase beta)
- CDC42BPG (CDC42 binding protein kinase gamma)
- CDIPT (CDP-diacylglycerol--inositol 3-phosphatidyltransferase)
- CDS1 (CDP-diacylglycerol synthase 1)
- CDS2 (CDP-diacylglycerol synthase 2)
- CEL (carboxyl ester lipase)
- CHN1 (chimerin 1)
- CHN2 (chimerin 2)
- CHPT1 (choline phosphotransferase 1)
- CIT (citron rho-interacting serine/threonine kinase)
- DAGLA (diacylglycerol lipase alpha)
- DAGLB (diacylglycerol lipase beta)
- DEF8 (differentially expressed in FDCP 8 homolog)
- DGAT1 (diacylglycerol O-acyltransferase 1)
- DGAT2 (diacylglycerol O-acyltransferase 2)
- DGAT2L6 (diacylglycerol O-acyltransferase 2 like 6)
- DGKA (diacylglycerol kinase alpha)
- DGKB (diacylglycerol kinase beta)
- DGKD (diacylglycerol kinase delta)
- DGKE (diacylglycerol kinase epsilon)
- DGKG (diacylglycerol kinase gamma)
- DGKH (diacylglycerol kinase eta)
- DGKI (diacylglycerol kinase iota)
- DGKK (diacylglycerol kinase kappa)
- DGKQ (diacylglycerol kinase theta)
- DGKZ (diacylglycerol kinase zeta)
- GAL3ST1 (galactose-3-O-sulfotransferase 1)
- GMIP (GEM interacting protein)
- KSR1 (kinase suppressor of ras 1)
- KSR2 (kinase suppressor of ras 2)
- LIPC (lipase C, hepatic type)
- LIPE (lipase E, hormone sensitive type)
- LIPF (lipase F, gastric type)
- LIPG (lipase G, endothelial type)
- LPL (lipoprotein lipase)
- MOGAT1 (monoacylglycerol O-acyltransferase 1)
- MOGAT2 (monoacylglycerol O-acyltransferase 2)
- MOGAT3 (monoacylglycerol O-acyltransferase 3)
- MYO9A (myosin IXA)
- MYO9B (myosin IXB)
- PCYT1A (phosphate cytidylyltransferase 1A, choline)
- PDZD8 (PDZ domain containing 8)
- PGS1 (phosphatidylglycerophosphate synthase 1)
- PITPNM1 (phosphatidylinositol transfer protein membrane associated 1)
- PLCB1 (phospholipase C beta 1)
- PLCB2 (phospholipase C beta 2)
- PLCB3 (phospholipase C beta 3)
- PLCB4 (phospholipase C beta 4)
- PLCD1 (phospholipase C delta 1)
- PLCD3 (phospholipase C delta 3)
- PLCD4 (phospholipase C delta 4)
- PLCE1 (phospholipase C epsilon 1)
- PLCG1 (phospholipase C gamma 1)
- PLCG2 (phospholipase C gamma 2)
- PLCH1 (phospholipase C eta 1)
- PLCH2 (phospholipase C eta 2)
- PLCZ1 (phospholipase C zeta 1)
- PLEKHM1 (pleckstrin homology and RUN domain containing M1)
- PLEKHM1P1 (pleckstrin homology and RUN domain containing M1 pseudogene 1)
- PLEKHM3 (pleckstrin homology domain containing M3)
- PLPP1 (phospholipid phosphatase 1)
- PLPP2 (phospholipid phosphatase 2)
- PLPP3 (phospholipid phosphatase 3)
- PNLIP (pancreatic lipase)
- PNLIPRP1 (pancreatic lipase related protein 1)
- PNLIPRP2 (pancreatic lipase related protein 2 (gene/pseudogene))
- PNLIPRP3 (pancreatic lipase related protein 3)
- PNPLA2 (patatin like domain 2, triacylglycerol lipase)
- PNPLA3 (patatin like domain 3, 1-acylglycerol-3-phosphate O-acyltransferase)
- PNPLA4 (patatin like domain 4, phospholipase and triacylglycerol lipase)
- PRKCA (protein kinase C alpha)
- PRKCB (protein kinase C beta)
- PRKCD (protein kinase C delta)
- PRKCE (protein kinase C epsilon)
- PRKCG (protein kinase C gamma)
- PRKCH (protein kinase C eta)
- PRKCI (protein kinase C iota)
- PRKCQ (protein kinase C theta)
- PRKCZ (protein kinase C zeta)
- PRKD1 (protein kinase D1)
- PRKD2 (protein kinase D2)
- PRKD3 (protein kinase D3)
- RACGAP1 (Rac GTPase activating protein 1)
- RAF1 (Raf-1 proto-oncogene, serine/threonine kinase)
- RAPGEF2 (Rap guanine nucleotide exchange factor 2)
- RASGRP1 (RAS guanyl releasing protein 1)
- RASGRP2 (RAS guanyl releasing protein 2)
- RASGRP3 (RAS guanyl releasing protein 3)
- RASGRP4 (RAS guanyl releasing protein 4)
- RASSF1 (Ras association domain family member 1)
- RASSF5 (Ras association domain family member 5)
- ROCK1 (Rho associated coiled-coil containing protein kinase 1)
- ROCK2 (Rho associated coiled-coil containing protein kinase 2)
- SGMS1 (sphingomyelin synthase 1)
- SGMS2 (sphingomyelin synthase 2)
- SNTG1 (syntrophin gamma 1)
- STAC (SH3 and cysteine rich domain)
- STAC2 (SH3 and cysteine rich domain 2)
- STAC3 (SH3 and cysteine rich domain 3)
- TNS2 (tensin 2)
- TRPC3 (transient receptor potential cation channel subfamily C member 3)
- TRPC6 (transient receptor potential cation channel subfamily C member 6)
- TRPC7 (transient receptor potential cation channel subfamily C member 7)
- UNC13A (unc-13 homolog A)
- UNC13B (unc-13 homolog B)
- UNC13C (unc-13 homolog C)
- VAV1 (vav guanine nucleotide exchange factor 1)
- VAV2 (vav guanine nucleotide exchange factor 2)
- VAV3 (vav guanine nucleotide exchange factor 3)

Link: http://www.hmdb.ca/metabolites/HMDB07830
